PMC4748538-12864 2016 2423 MOESM6 ESM.xlsx-Add File 6C Comp Up-Reg genes-Unnamed 2
Homo sapiens, Enrichr library Rummagene signatures

Study: PMC4748538
Set type: gene sets mined from supplementary tables of open-access papers
Resource: https://rummagene.com/

Labelled up (52):
GOT2, TTR, RARRES1, OLFML3, CTSZ, TBXAS1, ACP5, CPT1A, MMP19, CTSC, ESRP2, PSMD7, PAFAH2, COL1A2, PCTP, SNX10, CD68, TM7SF2, SERPINF1, PCYOX1L, NSDHL, CCDC80, NAGA, HMOX1, ECE2,
TMEM102, APOE, FGF7, UCHL1, CD38, IDH2, PI16, GALT, RAB15, IL17RB, UQCRQ, FKBP2, CCDC167, CD44, HMCN1, MFAP5, SCIN, CDK10, SECTM1, GSTP1, P2RX4, MOB3B, SLC39A11, SLC17A9, GPT,
PLXDC1, PCCB
